# protein N-terminal-serine acetyltransferase activity

Organism: Rattus norvegicus
Source: Gene Ontology annotations
Aspect: molecular function
Evidence codes: IBA biological aspect of ancestor; IEA electronic annotation; ISO sequence orthology

Catalysis of the reaction: acetyl-CoA + N-terminal L-seryl-[protein] = CoA + H+ + N-terminal Nalpha-acetyl-L-seryl-[protein].

Genes annotated directly (3):
- Naa10 (N(alpha)-acetyltransferase 10, NatA catalytic subunit): enables, ISO
- Naa11 (N(alpha)-acetyltransferase 11, NatA catalytic subunit): enables, IEA
- Naa40 (N(alpha)-acetyltransferase 40, NatD catalytic subunit): enables, IEA; IBA; ISO

Identifier: GO:1990189
Synonyms: peptide-serine-alpha-N-acetyltransferase activity
Parent terms: is a protein-N-terminal amino-acid acetyltransferase activity
